Organism: Mus musculus
Source: miEAA, GO Annotations indirect mature

microRNAs (8):
mmu-miR-466f-3p mmu-miR-362-3p mmu-miR-466o-3p mmu-miR-186-5p mmu-miR-466i-3p mmu-miR-329-3p mmu-miR-466m-3p mmu-miR-26a-5p

microRNA set: elastin catabolic process (GO:0060309)
